Transcription factor: MOT2 (CCR4-NOT core ubiquitin-protein ligase subunit MOT2)
Species: Saccharomyces cerevisiae
Database: TFLink, small-scale evidence

Targets (1):
- OCH1 (initiation-specific alpha-1,6-mannosyltransferase): nuclease assay [Yeastract]; PMID 24170807, 17965252
